# MP_ABNORMAL_TEMPOROMANDIBULAR_JOINT_MORPHOLOGY

Organism: Mus musculus
Source: MSigDB 2026.2.Mm, Mammalian Phenotype Ontology

any structural anomaly of the synovial articulation between the head of the mandibular condoyloid process and the mandibular fossa and articular tubercle of the temporal bones

Members (9):
- Ednra (endothelin receptor type A)
- Errfi1 (ERBB receptor feedback inhibitor 1)
- Gata3 (GATA binding protein 3)
- Gli2 (GLI-Kruppel family member GLI2)
- Pkhd1 (polycystic kidney and hepatic disease 1)
- Pou3f3 (POU domain, class 3, transcription factor 3)
- Prrx1 (paired related homeobox 1)
- Shox2 (SHOX homeobox 2)
- Tnf (tumor necrosis factor)

Exact source: MP:0011210
